# DNA-templated viral transcription

Organism: Canis lupus familiaris
Source: Gene Ontology annotations
Aspect: biological process
Evidence codes: IEA electronic annotation

A transcription process that uses a viral DNA as a template.

Genes annotated directly (1):
- DHX9 (DExH-box helicase 9): involved in, IEA

Identifier: GO:0039695
Parent terms: is a viral transcription
